Gene list: PMC6300493 F4
Species: Homo sapiens
Database: Enrichr library PFOCR Pathways 2023
Study: PMC6300493
Set type: genes read from a pathway figure of a published paper
Resource: https://pfocr.wikipathways.org/

Genes (12):
MOB1A TAFAZZIN ABL2 LLGL2 ABL1 LATS1 SAV1 MARK4 NSUN6 SKI MST1 LATS2
